Organism: Homo sapiens
Source: miEAA, miRTarBase mature

microRNAs (26):
- hsa-miR-106a-5p
- hsa-miR-124-5p
- hsa-miR-1321
- hsa-miR-3150b-3p
- hsa-miR-3153
- hsa-miR-3177-5p
- hsa-miR-3650
- hsa-miR-4455
- hsa-miR-4510
- hsa-miR-4666a-5p
- hsa-miR-4739
- hsa-miR-4756-5p
- hsa-miR-4784
- hsa-miR-493-5p
- hsa-miR-5197-3p
- hsa-miR-574-5p
- hsa-miR-6127
- hsa-miR-6129
- hsa-miR-6130
- hsa-miR-6133
- hsa-miR-6733-5p
- hsa-miR-6739-5p
- hsa-miR-6867-5p
- hsa-miR-6873-5p
- hsa-miR-7106-5p
- hsa-miR-765

microRNA set: RPH3A
